GOBP_REGULATION_OF_MITOTIC_CYTOKINESIS
Homo sapiens, MSigDB 2026.2.Hs, GO biological process

regulation of mitotic cytokinesis

Exact source: GO:1902412

Members (21):
ECT2, EXOC7, DDB1, AURKC, AURKB, ARF6, KIF20B, BIRC5, WNK1, NUP62, CUL4A, MAP9, RAB11FIP3, ANKRD53, RBX1, CDCA8, RAB11A, INCENP, DCAF11, CUL4B, DCDC1
